Gene set: Malignant Tumor Of Eye
Species: Homo sapiens
Database: Harmonizome dataset DisGeNET Gene-Disease Associations
Link: https://www.disgenet.org/browser/0/1/0/C0496836
Set type: disease
Association: gene-disease associations curated from genetic association studies
Measurement: genetic association by data aggregation from genome-wide association and other genetic association studies

Genes (10):
- BAP1 (BRCA1 associated deubiquitinase 1)
- CCR4 (C-C motif chemokine receptor 4)
- EPCAM (epithelial cell adhesion molecule)
- FASN (fatty acid synthase)
- MYCN (MYCN proto-oncogene, bHLH transcription factor)
- PRSS1 (serine protease 1)
- RANBP2 (RAN binding protein 2)
- RB1 (RB transcriptional corepressor 1)
- TRPC1 (transient receptor potential cation channel subfamily C member 1)
- TYRP1 (tyrosinase related protein 1)
